Organism: Gallus gallus
Source: Gene Ontology annotations
Aspect: cellular component
Evidence codes: IBA biological aspect of ancestor; IEA electronic annotation; ISS sequence or structural similarity

Genes annotated directly (3):
- SF3A1 (splicing factor 3a subunit 1): part of, IBA; IEA
- SNRPC (small nuclear ribonucleoprotein polypeptide C): part of, IEA
- DDX42 (DEAD-box helicase 42): part of, IEA; ISS

Genes annotated directly: part of, IBA (8):
- PRPF40A (PRP40 pre-mRNA processing factor 40 homolog A (S. cerevisiae))
- SNRPGP15 (small nuclear ribonucleoprotein polypeptide G pseudogene 15)
- SNRPN (small nuclear ribonucleoprotein polypeptide N)
- FAM179B (family with sequence similarity 179 member B)
- LUC7L (LUC7 like)
- SF3B1 (splicing factor 3b subunit 1)
- A0A8V0YUS2
- SF3A2 (splicing factor 3a subunit 2)

GO term: U2-type prespliceosome
A spliceosomal complex that is formed by association of the 5' splice site with the U1 snRNP, while the branch point sequence is recognized by the U2 snRNP. The prespliceosome includes many proteins in addition to those found in the U1 and U2 snRNPs. Commitment to a given pair of 5' and 3' splice sites occurs at the time of prespliceosome formation.
Identifier: GO:0071004
Synonyms: major prespliceosome
Parent terms: is a U2-type spliceosomal complex; is a prespliceosome
